Organism: Homo sapiens
Source: Harmonizome dataset TargetScan Predicted Nonconserved microRNA Targets
Set type: microRNA
Association: target gene-microRNA associations predicted using nonconserved miRNA seed sequences
Measurement: association by computational motif search

Genes (430):
PBRM1 SPR TRMO KRT10-AS1 PRR20E PRR20D PRR20C CNNM2 PRR20B PRR20A CISD2 THAP5 ANKRD26 DONSON CAGE1 ABCC2 ZC3H18 OXR1 ZNF71 MCMDC2 MKRN3 NOVA1 FBXO36 CRIPT SLC60A1
DROSHA DENND4A NOL10 MLANA GDAP2 ZRANB3 PTER LAMA1 PTPRQ SLF2 HLTF MAU2 ACE CLEC12B CXCL10 PSMD12 ANAPC7 FAM204A OIP5 DNAJC25-GNG10 RAB3GAP2 TCAIM LGALS8 GNG10 SGCZ
NAPG ZFP37 SLC4A8 LY6E PEX19 MAP3K5 SLC30A5 RCAN3 TMEM123 ZNF700 PRR11 PGBD2 TNFAIP8 ANKRD13C SRSF3 SRFBP1 ZNF569 SNX7 FAM221A ZWINT MTAP RHOBTB3 PRND SMIM9 CCR9
MACF1 TMEM106C GM2A COMMD8 ZNF844 DENND1B RTL4 BCCIP SMIM14 CCDC47 SATB1 TRAK1 UFL1 ELOVL5 CASZ1 ZNF124 TRIP11 TERB2 TMLHE COL10A1 CEP120 HPS1 FGF7 ANO4 NETO2
GLYAT ALX4 TRIM36 ITGA11 HSPA9 ZFY CCDC190 ZNF17 NAGA EPB41L2 RPA2 PARP11 BEND6 DTX4 YAP1 PIKFYVE SUSD5 GRIN2A CNOT6 C4BPA AGL CFAP20DC RIMOC1 MRE11 ZNF280C
CNTN6 RNF6 IRGQ SLC39A6 GHSR ZNF518B MTHFS SLC6A1 B3GAT1 EZR CRH LIPT1 TRIM10 NEUROD1 CERKL MRPL43 AHCTF1 HOOK3 CLCA2 E2F6 ST20-MTHFS TMPRSS15 TOMM7 CHFR TBC1D9
GRIK1 KCTD9 ELF1 TCEA1 ZHX1 DOC2A SLC35A1 NEK7 CYBRD1 SFTPA2 TMEM117 MRPL9 ERCC6L2 TMEM267 HECTD2 OPRM1 ARHGAP21 VPS13A PCGF5 SLC18A2 CLIC2 ABITRAM PTGDR STK26 CSGALNACT1
TMPRSS11F CEACAM8 LANCL1 RNF11 AMN1 ANGPTL1 UPF3A CDNF KIFBP TMEM169 ZNF214 CSMD1 SLC9B2 ALKBH8 PABIR3 ADAT1 ZNF770 NKX2-2 CDC7 CDKN2B SPINK5 CD96 C9orf78 IFNAR2 SLC4A10
FAM81A MNS1 MFAP3L RETREG1 FANCC NABP2 PRDM4 DCAF5 UBTD2 RHAG SKIC3 DCLRE1C TMEM138 ADARB1 RICTOR MS4A2 SLC39A11 CEACAM6 GRB10 ZNF449 COL4A6 HERC3 PPP1R21 GPR171 PHF12
GPRASP1 BAMBI CCDC86 HTR1F ATP11C ENTPD7 UCK2 PHACTR3 LTBP1 TOX RPL36AL PSMF1 MME MRPL1 ZNF823 PLA2G7 TDO2 CNOT6L PTGER4 LRRC46 FRMD3 TSPAN17 MTMR4 GPATCH8 STON1
NPAP1 THNSL1 ITGA4 TIMM17A UBR3 MRPL30 C2orf68 NAA20 PSMB10 ANGPTL3 ZBTB18 ARL5B CCDC144A NRBF2 PANK3 LYPLA1 PARD6B GMCL1 MYO5C SHQ1 JKAMP TTC8 GABRA6 SLC22A10 CAMKK2
GOPC PIH1D2 ERCC6 SLC10A4 CENPL PHLDB2 CDKN2C SEH1L GTF2F2 NUFIP1 GOLPH3L SLC25A12 PGBD5 INTS7 TDRD1 TIMM21 CCR2 ZNF696 USP28 TUT1 LHFPL6 PRCP BORCS7 TENT5C ZNF606
NTN4 SERPINA10 ZNF397 CTSV STIM2 MTCP1 RGPD1 SORBS1 TENM1 GABPB1 SLITRK3 USP1 PEAK1 ASB9 TEX101 INSM2 FAN1 SMAD5 GALNT9 CCNL2 ERLIN2 TTBK2 ATL1 ERAP2 OGN
NCOR1 UBL3 ZNF143 NFIB SEPTIN8 LDB2 EIF2A PCLO USP36 TAF1C ANKS1B NUDT4 LSAMP DSP FGFR1OP2 POLE3 TMPRSS4 CXCL13 GPSM2 CC2D1B A4GNT ZNRF2 OR11A1 PUDP CPPED1
SIK1 GUCY2C RHOH TFCP2 ANGPTL7 GTF2A2 KEAP1 SNX10 PPP6R2 CTRL TBX22 GPRIN1 ANKIB1 SPAG9 HRH2 OTUD6B PIP4K2C PANX3 LZTFL1 DMAC1 NRG1 KIAA1191 DR1 PSAT1 FGB
FSAF1 GOLIM4 SENP1 UBA6 KATNAL1 STEAP4 TCHHL1 DCDC1 UQCR10 TXNL4B CD177 MED23 PDE6A MPPED2 NECAB1 ABCG8 PICALM MYBL1 VPS8 YEATS2 NR2C1 MARCHF1 G6PC2 ZDBF2 ZNF536
TPK1 KIDINS220 ASCC1 CHRNB1 UGT1A3 SMO BTBD3 SYNE4 NHS DIDO1 UGT1A6 UGT1A7 CDCA7 UGT1A1 UGT1A10 DNAH5 ZBTB21 TREM1 UGT1A5 UGT1A4 AARD CPT1A IER3IP1 TRPC6 SRSF11
RHOU PUS7 UGT1A8 UGT1A9 TRMT10C

Gene set: hsa-miR-4742-3p
Link: http://www.targetscan.org/cgi-bin/targetscan/vert_70/targetscan.cgi?mirg=hsa-miR-4742-3p
